hsa-miR-219a-5p
Homo sapiens, ENCORI (starBase), predicted sites supported by Argonaute CLIP-seq

Targets (656):
ABCB10, ABCD3, ABHD2, ABL2, ABLIM1, AC015813.2, ACADM, ACVR1C, ADAM10, ADAMTS9, ADARB1, ADD2, ADK, ADNP, ADRB1, ADSS2, AEN, AGO1, AGO2, AHR, AK2, AKAP12, AKT1, AKT2, AL121758.1,
AL365205.1, ALDH3A2, AMOTL2, ANK2, ANKH, ANKRD44, ANKRD46, ANKRD49, ANKRD52, ANKS1B, ANTXR1, ANXA7, AP3M1, AQP11, ARFGEF3, ARHGAP12, ARHGDIB, ARHGEF12, ARHGEF6, ARID1A, ARID3B, ARID5B, ARIH1, ARL4D, ARL6IP6,
ASAP2, ASCC3, ATAD1, ATL2, ATOSA, ATP13A3, ATP2B1, ATP2B2, ATP5MF, ATP6V1C1, ATP8B2, ATXN1, AUNIP, AZIN1, B4GALT5, B4GAT1, BASP1, BCL2L11, BEND3, BMI1, BMP2K, BRD4, BRI3BP, BRMS1L, BRWD1,
BTBD1, BTG2, BTRC, C11orf87, CACNB2, CACUL1, CADM2, CADM3, CALCRL, CAPN2, CAPN7, CAPZA2, CASP3, CASP7, CC2D1A, CCAR1, CCDC28A, CCDC88A, CCDC9B, CCNA2, CCND1, CCND2, CCSAP, CCSER2, CD164,
CD44, CDC42BPA, CDH1, CDK1, CDK9, CDON, CDYL, CECR2, CELF2, CEP55, CERK, CERS6, CFL2, CGNL1, CHD7, CHMP3, CHUK, CLASP1, CLCC1, CLDN1, CLIP1, CNN3, CNOT2, CNOT6L, COA4,
COIL, COL2A1, COL5A2, COQ9, CORO1C, CPEB2, CPEB3, CPS1, CRACDL, CREB3L3, CREBL2, CRK, CRLF3, CSE1L, CTCF, CTSS, CXCL12, CXCL8, CXXC5, CYB561, CYCS, CYLD, DAB2, DAZAP1, DCAF10,
DCAF13, DCBLD2, DCP1A, DCP2, DCUN1D4, DDAH1, DDX18, DDX3X, DDX6, DENR, DHX15, DHX33, DICER1, DLG2, DLX1, DNAJB1, DNMBP, DYNC1LI1, DYNLT3, E2F8, EAF1, EDIL3, EFR3A, EGLN3, EGR3,
EIF3J, ELF2, ELL2, ELMOD2, ELOVL6, ENDOD1, ENPP6, EPAS1, EPHA4, ERF, ERG, ESR1, ESYT2, ETNK1, F3, FAF2, FAM124B, FAM135A, FAM199X, FAM20B, FAM3C, FBN1, FBXL2, FBXO3, FBXW7,
FERMT2, FERRY3, FHIP2A, FHL1, FLOT2, FLRT2, FLRT3, FMNL2, FNBP4, FNIP2, FOSB, FOXC1, FOXJ3, FOXRED2, FRK, FRMD6, FSTL1, FURIN, FYN, FYTTD1, FZD5, GADD45B, GALNT11, GAS7, GATM,
GBA2, GJA1, GLS, GLUD1, GLYATL1, GMDS, GNA13, GNAS, GNG12, GNL3L, GOLM1, GOLM2, GPRC5B, GREB1, GRK3, GRPEL2, GSE1, GSK3B, GXYLT1, HACD3, HBEGF, HBP1, HDHD2, HEG1, HEXB,
HID1, HMGA2, HNRNPA0, HNRNPA3, HNRNPH3, HP1BP3, HPCAL4, HTRA1, HYCC2, IFNE, IGF1R, IKZF2, IL24, INSIG1, INTS6L, IPO8, IQSEC1, IREB2, IRF3, IRX2, ISL1, ITGA2, ITGA4, KALRN, KAT7,
KBTBD8, KCNJ2, KCTD10, KCTD3, KIAA0040, KIF21A, KIF3A, KLF16, KLHL11, KLHL20, KLHL5, KMT2D, KPNA4, KPNB1, KRAS, LANCL1, LAPTM4A, LAPTM5, LARP4B, LASP1, LCOR, LEF1, LIMK1, LIMS1, LIN7C,
LMNA, LNPK, LPGAT1, LRRC19, LRRC58, LSAMP, LSM10, LTBP2, LUC7L2, LYPLA1, LYRM2, MAGT1, MAP3K1, MAP3K21, MAP3K9, MAP7D3, MAPK1, MARS1, MBD6, MBLAC2, MBNL1, MCC, MDM4, MECOM, MEF2D,
METAP2, MEX3A, MIER1, MIMS2, MINDY2, MIS12, MKNK2, MMAB, MMS19, MOB4, MRPS21, MRTFA, MSANTD4, MSN, MTAP, MTPN, MXD1, MYO1B, MZT1, NAA50, NAP1L4, NAV1, NCAM2, NCKAP1, NCOA1,
NCOA2, NCOA5, NDST1, NDUFAF6, NECAP1, NEDD4, NEK6, NF2, NFAT5, NFIA, NFKB1, NHSL3, NIPSNAP1, NKAPD1, NKX2-4, NKX3-1, NLGN2, NLK, NOVA1, NPAS2, NPAS3, NPM1, NR1D2, NR2C2, NR5A2,
NRBP1, NRIP1, NSD2, NT5DC1, NUMB, NUP160, NUP50, ODR4, OSTM1, PACC1, PAK1, PAK2, PCMT1, PCP4, PDCD6IP, PDE4A, PDE4D, PDIK1L, PDP2, PEDS1-UBE2V1, PEX13, PFN2, PGAP1, PHACTR4, PHF12,
PHKA1, PHLPP1, PI4KA, PIEZO1, PIK3C2A, PIK3CA, PIK3R1, PIKFYVE, PIP5K1C, PKD2, PLEKHA8, PLEKHB2, PNISR, PNPO, PNRC1, PNRC2, POLR1B, POLR1F, PPFIA1, PPIP5K2, PPP1R12B, PPP1R14B, PPP1R15B, PPP1R2, PPP2CA,
PPP2R5C, PPP4R1, PRDM1, PRELID3B, PREPL, PRMT2, PROCR, PROSER1, PRRC1, PRRC2C, PRSS23, PTEN, PTGER4, PTGES, PTGS2, PTMA, PTPN3, PTPRK, PTPRU, PUM1, PUM2, PURB, PURG, QRFPR, RAB12,
RAB22A, RAB30, RAB31, RAB35, RAB5A, RAB5B, RAB8B, RAD23B, RANBP9, RAPH1, RASSF3, RASSF8, RBAK, RBFOX1, RBFOX2, RBM12, RBM25, RBM39, RBMS1, RDH10, RECK, RECQL, REEP5, RELL1, RFX7,
RGS5, RHOQ, RIT1, RNF10, RNF135, RNF152, RNF166, RNF6, RNFT2, ROBO1, RORA, RPRD1B, RPS6KA3, RUFY2, RXRA, RYBP, SAMD4A, SATB1, SATB2, SCARB2, SCML1, SCML2, SCN8A, SEC16A, SEC23A,
SEC24A, SEC61A1, SEPTIN11, SEPTIN7, SETD5, SGK1, SH3D19, SH3PXD2A, SHANK2, SHC1, SHISA5, SHMT1, SHOC2, SIM2, SKIDA1, SLBP, SLC1A2, SLC1A3, SLC23A2, SLC25A36, SLC25A46, SLC2A13, SLC30A4, SLC35A5, SLC35E1,
SLC38A1, SLC39A10, SLC44A1, SLC46A3, SLC4A7, SLC9A2, SLK, SMAD4, SMAD5, SMC1A, SMC4, SMCHD1, SMCO4, SMG6, SNRK, SNTB2, SNX16, SNX9, SOCS3, SOX5, SPATS2L, SPECC1L, SPIN1, SPIN4, SPIRE1,
SPRED2, SPRTN, SPTAN1, SPTBN1, SQSTM1, SREK1, SRRM1, SRSF1, SRSF2, SRXN1, STARD7, STAT2, STC2, STX3, SUB1, SYNCRIP, TAB1, TAB2, TACC1, TBCA, TCF12, TGFBR2, TGOLN2, THRB, TIMCC,
TIMM10B, TM4SF1, TMCC1, TMEM123, TMEM135, TMEM167A, TMEM43, TMEM64, TMEM86A, TMX4, TNPO1, TNRC18, TOB2, TOMM6, TP53INP1, TPM1, TRIB3, TRIM13, TRIM2, TRIM25, TRIM65, TRIP11, TSC22D2, TTC3, TUBGCP4,
TWIST1, UBE2H, UBE2K, UBE2R2, UBE2V1, UBE2Z, UBE3A, UBP1, UBR5, UFC1, UGCG, USP14, USP22, UTP3, UVRAG, VAPA, VCF1, VGLL4, VHL, VLDLR, VPS13C, VPS26B, WAPL, WDR1, WEE1,
XIAP, XPO4, XPR1, XRCC2, XRN1, YIPF5, YWHAE, YWHAH, YWHAZ, ZBTB18, ZBTB20, ZBTB33, ZBTB44, ZC3H15, ZC3H4, ZCCHC24, ZCRB1, ZDHHC2, ZEB2, ZFP36, ZNF148, ZNF257, ZNF260, ZNF320, ZNF337,
ZNF529, ZNF585A, ZNF664, ZNF697, ZNF91, ZRANB2
